# metanephric DCT cell differentiation (GO:0072240)

Organism: Homo sapiens
Source: miEAA, GO Annotations indirect mature

microRNAs (27):
- hsa-miR-3620-3p
- hsa-miR-3196
- hsa-miR-628-5p
- hsa-miR-3960
- hsa-miR-1909-3p
- hsa-miR-345-3p
- hsa-miR-4763-3p
- hsa-miR-6820-5p
- hsa-miR-5197-5p
- hsa-miR-4746-3p
- hsa-miR-885-3p
- hsa-miR-658
- hsa-miR-3140-5p
- hsa-miR-1469
- hsa-miR-3180-3p
- hsa-miR-877-3p
- hsa-miR-3180
- hsa-miR-8072
- hsa-miR-4423-3p
- hsa-miR-4790-3p
- hsa-miR-604
- hsa-miR-4479
- hsa-miR-4467
- hsa-miR-1250-5p
- hsa-miR-6722-3p
- hsa-miR-6816-5p
- hsa-miR-1207-5p
